Organism: Homo sapiens
Source: miEAA, miRTarBase mature

microRNAs (35):
- hsa-miR-106a-5p
- hsa-miR-106b-5p
- hsa-miR-130b-3p
- hsa-miR-17-3p
- hsa-miR-17-5p
- hsa-miR-19b-3p
- hsa-miR-20a-5p
- hsa-miR-20b-5p
- hsa-miR-302a-3p
- hsa-miR-302b-3p
- hsa-miR-302c-3p
- hsa-miR-302d-3p
- hsa-miR-302e
- hsa-miR-3691-3p
- hsa-miR-372-3p
- hsa-miR-373-3p
- hsa-miR-4325
- hsa-miR-4480
- hsa-miR-4659a-3p
- hsa-miR-4659b-3p
- hsa-miR-519a-3p
- hsa-miR-519b-3p
- hsa-miR-519c-3p
- hsa-miR-519d-3p
- hsa-miR-520a-3p
- hsa-miR-520b-3p
- hsa-miR-520c-3p
- hsa-miR-520d-3p
- hsa-miR-520e-3p
- hsa-miR-526b-3p
- hsa-miR-548az-5p
- hsa-miR-548t-5p
- hsa-miR-6875-3p
- hsa-miR-92a-3p
- hsa-miR-93-5p

microRNA set: ARID4B
